Organism: Homo sapiens
Source: miEAA, NPInter precursor

microRNAs (2):
hsa-mir-181c, hsa-mir-181d

microRNA set: NONHSAG019089
